regulation of nucleic acid-templated transcription (GO:1903506)
Caenorhabditis elegans, WormEnrichr library Coexpression Predicted GO Biological Process 2018

Set type: genes predicted for the term from their co-expression with genes already linked to it

Genes (112):
- toca-1 (Transducer of Cdc42-dependent actin assembly protein 1 homolog)
- csk-1 (Serine-threonine/tyrosine-protein kinase catalytic domain-containing protein;Tyrosine-protein kinase csk-1)
- spc-1 (Spectrin alpha chain)
- ldb-1 (LIM domain-binding protein 1;LIM interaction domain-containing protein)
- kin-32 (Inactive tyrosine-protein kinase kin-32)
- ten-1 (EGF-like domain-containing protein;Teneurin-1;Tox-GHH domain-containing protein)
- coh-1 (Rad21/Rec8-like protein C-terminal eukaryotic domain-containing protein;Rad21_Rec8 domain-containing protein)
- vab-3 (Paired box protein 6 homolog)
- trr-1 (Transcription-associated protein 1)
- mig-13 (Abnormal cell migration protein 13)
- ceh-44 (Homeobox protein cut-like ceh-44)
- ceh-6 (Homeobox protein ceh-6)
- set-16 (PHD-type domain-containing protein)
- sup-26 (RRM domain-containing protein)
- let-19 (Mediator of RNA polymerase II transcription subunit 13)
- syg-2 (Nephrin;Synaptogenesis protein syg-2)
- daf-3 (Smad protein daf-3)
- pha-4 (Defective pharyngeal development protein 4)
- myrf-2 (Myelin regulatory factor homolog 2, N-terminal)
- chd-3 (Chromodomain-helicase-DNA-binding protein 3 homolog)
- mel-11 (cGMP-dependent protein kinase interacting domain-containing protein)
- ssl-1 (Helicase ssl-1)
- ebax-1 (SWIM-type domain-containing protein)
- gldi-4 (ZZ-type domain-containing protein)
- epc-1 (Enhancer of polycomb-like protein)
- atg-2 (Autophagy-related protein 2)
- plx-2 (Plexin-2)
- efn-4 (Ephrin-4)
- egl-46 (Transcription factor egl-46)
- abl-1 (F-actin binding domain-containing protein;Tyrosine-protein kinase;Tyrosine-protein kinase abl-1)
- cdc-25.2 (M-phase inducer phosphatase;M-phase inducer phosphatase cdc-25.2)
- pkn-1 (protein kinase C)
- pqn-80 (HUN domain-containing protein;Hpc2-related domain-containing protein)
- sop-2 (Polycomb protein sop-2;SAM domain-containing protein)
- hlh-2 (Helix-loop-helix protein hlh-2)
- kal-1 (WAP-type 'four-disulfide core)
- mec-8 (RRM domain-containing protein)
- mls-2 (Homeobox protein mls-2)
- unc-84 (Nuclear migration and anchoring protein unc-84)
- mig-10 (Abnormal cell migration protein 10)
- src-1 (Tyrosine protein-kinase src-1)
- lsy-2 (Zinc finger protein lsy-2)
- crb-1 (uncharacterized protein)
- top-2 (DNA topoisomerase 2 top-2)
- cdh-3 (Cadherin-3)
- madd-2 (E3 ubiquitin-protein ligase TRIM9)
- eya-1 (Protein phosphatase eya-1)
- cnt-2 (Arf-GAP with ANK repeat and PH domain-containing protein cnt-2)
- ceh-20 (Homeobox protein ceh-20)
- mab-20 (Semaphorin-2A)
- F47G4.4 (WD_REPEATS_REGION domain-containing protein)
- gei-4 (BZIP domain-containing protein)
- hcp-6 (Condensin-2 complex subunit hcp-6)
- alg-2 (Protein argonaute-1)
- cls-3 (Protein CLASP-3)
- tbx-2 (T-box protein 2)
- tol-1 (TIR domain-containing protein)
- rabr-1 (RAB family)
- hbl-1 (C2H2-type domain-containing protein;Hunchback-like protein)
- sax-3 (Protein sax-3)
- syd-2 (Liprin-alpha)
- sdc-1 (C2H2-type domain-containing protein;Zinc finger protein sdc-1)
- swsn-1 (SANT domain-containing protein;SWI/SNF complex subunit SMARCC2;SWIRM-assoc_1 domain-containing protein)
- cam-1 (Tyrosine-protein kinase receptor cam-1)
- sup-37 (C2H2-type domain-containing protein)
- lrch-1 (Calponin-homology (CH) domain-containing protein)
- wnk-1 (Serine/threonine-protein kinase WNK)
- sor-1 (Sop-2-related protein 1)
- nsy-1 (Mitogen-activated protein kinase kinase kinase nsy-1;mitogen-activated protein kinase kinase kinase)
- vab-1 (Ephrin receptor 1)
- tsp-21 (Tetraspanin-21)
- zfp-1 (Zinc finger protein zfp-1)
- sdc-3 (Zinc finger protein sdc-3)
- daf-19 (RFX-like transcription factor daf-19)
- emb-5 (Suppressor of Ty 6 homolog)
- ced-11 (Protein ced-11)
- hst-3.2 (Sulfotransferase domain-containing protein)
- hmp-1 (Alpha-catenin-like protein hmp-1;Vinculin)
- dgn-1 (Dystroglycan 1)
- hmr-1 (Cadherin-related hmr-1)
- unc-40 (Netrin receptor unc-40)
- magi-1 (Guanylate kinase;Membrane-associated guanylate kinase, WW and PDZ domain-containing protein 2;PDZ domain-containing protein)
- F14B4.1 (EGF-like domain-containing protein)
- elks-1 (ELKS/RAB6-interacting/CAST family member 2)
- zag-1 (Zinc finger E-box-binding homeobox protein zag-1)
- epg-7 (Autophagy-related protein 11 C-terminal domain-containing protein)
- let-418 (Protein let-418)
- afd-1 (Afadin;FHA domain-containing protein;PDZ domain-containing protein)
- lin-66 (GATA-type domain-containing protein)
- tam-1 (RING-type domain-containing protein)
- pbrm-1 (Bromo domain-containing protein;HMG box domain-containing protein)
- dlg-1 (Disks large homolog 1)
- sdn-1 (Syndecan;putative syndecan)
- lgl-1 (Lethal giant larvae homologue 2 domain-containing protein)
- dpy-27 (Chromosome condensation protein dpy-27)
- grdn-1 (Girdin homolog)
- cfz-2 (Frizzled-2)
- egl-27 (Egg-laying defective protein 27;GATA-type domain-containing protein)
- let-526 (ARID domain-containing protein)
- lin-17 (Frizzled-4)
- cdh-4 (Cadherin-4)
- pqe-1 (Putative RNA exonuclease pqe-1)
- cht-1 (putative endochitinase)
- mep-1 (MOG interacting and ectopic P-granules protein 1)
- daf-1 (Cell surface receptor daf-1)
- prp-8 (Pre-mRNA-splicing factor 8 homolog)
- cbp-1 (Protein cbp-1)
- nrde-3 (Nuclear RNAi defective-3 protein)
- dpy-22 (Mediator of RNA polymerase II transcription subunit 12)
- ptp-3 (Tyrosine-protein phosphatase Lar-like;protein-tyrosine-phosphatase)
- spat-3 (E3 ubiquitin-protein ligase RING2 homolog spat-3)
- ceh-27 (Homeobox domain-containing protein)
